microRNA set: regulation of response to calcium ion (GO:1905945)
Species: Rattus norvegicus
Database: miEAA, GO Annotations indirect mature

microRNAs (1):
- rno-miR-195-5p
